Abnormal heart valve morphology
Homo sapiens, DisGeNET, all sources

UMLS: C0241654
Class: Finding

Score 0.1 to 0.3 (42):
BIN1, ARF1, ARSB, RERE, BRAF, DNASE1L3, ELN, EVC, FLNA, GABRD, GALNS, GLB1, GLI1, GUSB, IDS, IDUA, KCNJ8, KRAS, LETM1, MAP1B, MAP2K1, MAP2K2, ALDH18A1, RYR1, SKI,
SMPD1, TTN, NSD2, NELFA, SMC1A, KCNAB2, ABCC9, SPEG, FBLN5, ARFGEF2, NEDD4L, DYNC2LI1, ERMARD, PRDM16, GNPTAB, EVC2, TMTC3
